Organism: Homo sapiens
Source: DisGeNET, all sources
Class: Disease or Syndrome

Score below 0.1, mostly text-mined (9):
DSG1, DST, COL17A1, DPP4, MMP3, PDCD1, IL23A, TSLP, VAMAS6

Disease: Autoimmune skin disease
UMLS: C0406632
